Organism: Homo sapiens
Source: miEAA, GO Annotations indirect mature

microRNAs (27):
- hsa-miR-375-3p
- hsa-miR-4698
- hsa-miR-607
- hsa-miR-26a-5p
- hsa-miR-34b-3p
- hsa-miR-4480
- hsa-miR-1305
- hsa-miR-200c-3p
- hsa-miR-34a-5p
- hsa-miR-124-3p
- hsa-miR-5003-3p
- hsa-let-7b-5p
- hsa-miR-145-5p
- hsa-miR-4282
- hsa-miR-21-5p
- hsa-miR-8063
- hsa-miR-199b-5p
- hsa-miR-199a-5p
- hsa-miR-192-3p
- hsa-miR-137-3p
- hsa-miR-143-3p
- hsa-miR-26b-5p
- hsa-miR-214-3p
- hsa-miR-3613-3p
- hsa-miR-524-5p
- hsa-miR-410-3p
- hsa-miR-98-5p

microRNA set: endocardial cushion cell development (GO:0061444)
